lipoteichoic acid immune receptor activity
Homo sapiens, Gene Ontology annotations

Combining with lipoteichoic acid and transmitting the signal to initiate an innate immune response.

Identifier: GO:0070892
Parent terms: is a pattern recognition receptor activity
Aspect: molecular function
Evidence codes: IDA direct assay; IEA electronic annotation

Genes annotated directly (2):
- CD36 (CD36 molecule (CD36 blood group)): enables, IEA
- FCN2 (ficolin 2): enables, IDA PMID:14707097
